Relations of Homo sapiens L2HGDH in curated interaction databases, through Pathway Commons

L2HGDH interacts with A2ML1 (IntAct/BioGRID) [PMID 26186194, 28514442, 33961781]; ACP3 (IntAct/BioGRID) [PMID 28514442]; ATL3 (IntAct/BioGRID) [PMID 26496610]; C9orf78 (BioGRID) [PMID 35241646]; CA6 (BioGRID) [PMID 33961781]; CCNF (BioGRID) [PMID 36114006]; CFTR (IntAct) [PMID 36012204]; CLEC16A (BioGRID) [PMID 36538041]; CLPP (BioGRID) [PMID 32628020]; COQ5 (BioGRID) [PMID 27499296]; COQ9 (BioGRID) [PMID 27499296]; CTSV (IntAct/BioGRID) [PMID 26186194, 28514442, 33961781]; CUL3 (BioGRID) [PMID 35563538]; CUL4A (BioGRID) [PMID 32235678]; ESR2 (BioGRID) [PMID 29509190]; FAM174A (BioGRID) [PMID 33961781]; GM2A (BioGRID) [PMID 26186194]; GNB2 (BioGRID) [PMID 37689310]; GPR182 (BioGRID) [PMID 33961781]; GPR45 (BioGRID) [PMID 33961781]; H2AC11 (BioGRID) [PMID 33961781]; H2AC13 (BioGRID) [PMID 33961781]; H2AC15 (BioGRID) [PMID 33961781]; H2AC16 (BioGRID) [PMID 33961781]; H2AC17 (BioGRID) [PMID 33961781].
L2HGDH interacts with HLA-C (BioGRID) [PMID 33961781]; HMGCL (BioGRID) [PMID 33961781]; HNF4A (BIND) [PMID 14988562]; HNRNPL (BioGRID) [PMID 28611215]; HSCB (IntAct/BioGRID) [PMID 28380382]; HYAL1 (BioGRID) [PMID 33961781]; ITGB8 (IntAct/BioGRID) [PMID 28514442, 33961781]; IVL (IntAct/BioGRID) [PMID 26186194, 28514442, 33961781]; KLK10 (IntAct/BioGRID) [PMID 26186194, 28514442, 33961781]; LCN2 (IntAct/BioGRID) [PMID 26186194, 28514442, 33961781]; NAAA (BioGRID) [PMID 33961781]; NIPSNAP3A (BioGRID) [PMID 33961781]; NT5C3A (IntAct/BioGRID) [PMID 30833792]; PHB1 (BioGRID) [PMID 27025967]; PLEKHA4 (BioGRID) [PMID 31091453]; POU5F1 (BioGRID) [PMID 26687479]; PRKN (BioGRID) [PMID 35256949]; RAMP3 (BioGRID) [PMID 33961781]; SCARB2 (IntAct/BioGRID) [PMID 30833792]; SCGN (BioGRID) [PMID 33961781]; SERPINB4 (IntAct/BioGRID) [PMID 28514442]; SLC25A21-AS1 (BioGRID) [PMID 36717926]; SLC31A1 (BioGRID) [PMID 33961781]; SPRTN (BioGRID) [PMID 33567341]; TGM1 (IntAct/BioGRID) [PMID 26186194, 28514442, 33961781].
L2HGDH interacts with TMEM25 (BioGRID) [PMID 33961781]; TNFSF8 (BioGRID) [PMID 33961781]; TOLLIP (BioGRID) [PMID 33545068]; TRIM67 (BioGRID) [PMID 36215168]; TUBB2B (BioGRID) [PMID 33961781]; UQCRFS1 (BioGRID) [PMID 33961781]; VSIG4 (BioGRID) [PMID 33961781]; YARS2 (BioGRID) [PMID 33961781].